Transcription factor: ZIC2 (Zic family zinc finger 2)
Species: Homo sapiens
Database: TFLink, small-scale evidence

Targets (3):
- TCF4 (transcription factor 4): inferred by curator [TRRUST]; PMID 21908606, 29087512
- TCF7L2 (transcription factor 7 like 2): inferred by curator [TRRUST]; PMID 21908606, 29087512
- SLC13A4 (solute carrier family 13 member 4): chromatin immunoprecipitation assay, inferred by curator [GTRD, TRRUST]; PMID 23485456, 29087512, 27924024
